Organism: Rattus norvegicus
Source: Alliance of Genome Resources disease annotations
Evidence codes: IEA electronic annotation

Associated genes (5):
- Ada (adenosine deaminase): marker via orthology, IEA based on ADA (Hsa)
- Crp (C-reactive protein): marker via orthology, IEA based on CRP (Hsa)
- Galc (galactosylceramidase): marker via orthology, IEA based on GALC (Hsa)
- Il13 (interleukin 13): marker via orthology, IEA based on IL13 (Hsa)
- Tnf (tumor necrosis factor): marker via orthology, IEA based on TNF (Hsa)

Disease: Mycoplasma pneumoniae pneumonia
A bacterial pneumonia that is caused by the bacterial species Mycoplasma pneumoniae. The symptoms include chest pain, chills, dry cough which is not bloody, excessive sweating, fever, headache and sore throat.
Identifier: DOID:13276
Synonyms: cold agglutinin positive pneumonia; mycoplasmal pneumonia; mycoplasma pneumonia; mycoplasma pneumonias; pneumonia due to Eaton's agent; pneumonia due to mycoplasma pneumoniae
Parent terms: is a bacterial pneumonia; is a Mycoplasma Infections
